GO term: senescence-associated heterochromatin focus
Species: Homo sapiens
Database: Gene Ontology annotations
Description: A transcriptionally-silent heterochromatin structure present in senescent cells. Contains the condensed chromatin of one chromosome and is enriched for histone modifications. Thought to repress expression of proliferation-promoting genes.
Identifier: GO:0035985
Synonyms: SAHF; senescence-associated heterochromatin foci
Parent terms: is a heterochromatin
Aspect: cellular component
Evidence codes: IDA direct assay

Genes annotated directly (3):
- CDKN2A (cyclin dependent kinase inhibitor 2A): located in, IDA PMID:16901784
- HMGA1 (high mobility group AT-hook 1): located in, IDA PMID:16901784
- HMGA2 (high mobility group AT-hook 2): located in, IDA PMID:16901784
